GO term: fatty acid elongation
Species: Bos taurus
Database: Gene Ontology annotations
Description: The elongation of a fatty acid chain by the sequential addition of two-carbon units.
Identifier: GO:0030497
Parent terms: is a fatty acid biosynthetic process
Child terms with annotated genes: fatty acid elongation, saturated fatty acid (8); fatty acid elongation, unsaturated fatty acid (7)
Aspect: biological process
Evidence codes: IBA biological aspect of ancestor; IEA electronic annotation; ISS sequence or structural similarity

Genes annotated directly (5):
- HACD3 (3-hydroxyacyl-CoA dehydratase 3): involved in, ISS; IBA
- HACD4 (3-hydroxyacyl-CoA dehydratase 4): involved in, IBA; IEA; ISS
- TECR (trans-2,3-enoyl-CoA reductase): involved in, ISS
- HACD1 (3-hydroxyacyl-CoA dehydratase 1): involved in, IBA
- HACD2 (3-hydroxyacyl-CoA dehydratase 2): involved in, IBA; IEA; ISS

Further genes annotated to more specific terms (8):
- ELOVL5 (ELOVL fatty acid elongase 5)
- ELOVL6 (ELOVL fatty acid elongase 6)
- HSD17B12 (hydroxysteroid 17-beta dehydrogenase 12)
- ELOVL3 (ELOVL fatty acid elongase 3)
- ELOVL4 (ELOVL fatty acid elongase 4)
- ELOVL2 (ELOVL fatty acid elongase 2)
- E1BBK7
- ELOVL7 (ELOVL fatty acid elongase 7)
